GO term: autophagosome assembly
Species: Danio rerio
Database: Gene Ontology annotations
Description: The formation of a double membrane-bounded structure, the autophagosome, that occurs when a specialized membrane sac, called the isolation membrane, starts to enclose a portion of the cytoplasm.
Identifier: GO:0000045
Synonyms: autophagic vacuole assembly; autophagosome biosynthesis; autophagosome formation
Parent terms: is a organelle assembly; is a autophagosome organization
Child terms with annotated genes: protein localization to phagophore assembly site (7); substrate localization to autophagosome (3)
Aspect: biological process
Evidence codes: IBA biological aspect of ancestor; IEA electronic annotation; IMP mutant phenotype; ISS sequence or structural similarity

Genes annotated directly (4):
- atg5 (ATG5 autophagy related 5 homolog (S. cerevisiae)): acts upstream of or within, IMP PMID:24441423 | involved in, IBA; IEA
- wdr45 (WD repeat domain 45): involved in, ISS
- atg7 (ATG7 autophagy related 7 homolog (S. cerevisiae)): acts upstream of or within, IMP PMID:24441423
- wdr45b (WD repeat domain 45B): involved in, ISS

Genes annotated directly: involved in, IBA (15):
si:ch211-260e23.9, tp53inp2b, atg4da, emc6, atg4b, tcirg1a, rab1aa, rab33bb, si:dkey-28b4.8, vmp1, atg14, gabarapa, atg101, elapor1, becn1

Genes annotated directly: involved in, ISS; IBA (5):
- ambra1a (autophagy and beclin 1 regulator 1a)
- ambra1b (autophagy and beclin 1 regulator 1b)
- atg3 (autophagy related 3)
- sting1 (stimulator of interferon response cGAMP interactor 1)
- tmem41b (transmembrane protein 41B)

Genes annotated directly: involved in, IEA (5):
- atg13 (ATG13 autophagy related 13 homolog (S. cerevisiae))
- atg16l1 (autophagy related 16 like 1)
- atg16l2 (autophagy related 16 like 2)
- pik3c3 (phosphatidylinositol 3-kinase, catalytic subunit type 3)
- rb1cc1 (RB1-inducible coiled-coil 1)

Further genes annotated to more specific terms (6):
- atg9b (autophagy related 9B)
- retreg2 (reticulophagy regulator family member 2)
- pacs2 (phosphofurin acidic cluster sorting protein 2)
- bnip4 (BCL2 interacting protein 4)
- bnip3 (BCL2 interacting protein 3)
- wipi2 (WD repeat domain, phosphoinositide interacting 2)
